# negative regulation of cell growth (GO:0030308)

Organism: Caenorhabditis elegans
Source: WormEnrichr library GO Biological Process AutoRIF Predicted zscore
Set type: genes predicted for the term from their co-expression with genes already linked to it

Genes (200):
C06A5.3, dog-1, par-3, kin-4, daf-1, wnk-1, dpy-21, nhr-20, citk-2, meg-2, hmp-2, smc-4, lmbr-1, mes-4, noca-1, efn-4, dpy-28, ulp-2, gid-1, ced-4, magi-1, srgp-1, vab-1, tam-1, tol-1,
aap-1, xpo-1, pqn-87, tra-2, jmjd-2, zyg-11, lex-1, lat-1, chd-7, baz-2, orc-1, picc-1, pbrm-1, gon-14, mcd-1, patr-1, pis-1, T11G6.5, ttc-17, cam-1, B0511.12, ced-5, lst-6, F56C9.10, swsn-7,
znf-236, lag-1, npp-3, pqn-59, zif-1, F31F6.2, cbp-1, cnt-2, mel-28, inx-7, C50B6.3, F26G1.1, csb-1, mbk-2, dnj-5, T26A5.6, mtm-3, ama-1, sdc-3, dip-2, cdc-25.2, him-1, cip-2A, gei-17, ZK688.5,
wdr-20, F31A3.5, ubr-5, pqn-65, ztf-8, gon-4, tlk-1, aka-1, lsd-1, crml-1, let-765, pig-1, glp-1, sax-7, emb-5, spat-3, pqe-1, depd-5, hmr-1, tmem-131, K10C3.4, spr-5, sqv-5, tres-1, lin-36,
sup-17, sax-3, apr-1, pup-2, cdc-14, mcm-7, let-526, npp-10, kin-18, hcp-6, rcor-1, gei-8, bltp-2, F12F6.1, sin-3, pole-1, scc-1, lin-13, gex-3, F23D12.2, sur-2, trcs-2, gsox-1, tim-1, gldi-3,
Y50D7A.8, zfp-1, mig-38, dcap-2, ikke-1, cnk-1, ten-1, hmp-1, ztf-18, icp-1, citk-1, mask-1, ssl-1, ints-2, coh-1, cyk-4, F23H11.2, set-16, pcaf-1, smc-3, C02F12.8, pkn-1, sel-5, C41D11.3, W05H9.2,
chd-3, csk-1, K09E3.7, mep-1, F41H10.3, let-418, sumv-1, isw-1, C50F2.2, unc-84, pqn-20, gex-2, prp-8, snrp-200, rbr-2, lsy-12, let-711, R09F10.3, ing-3, swsn-4, hsr-9, age-1, sax-2, brf-1, unc-40,
maco-1, rig-4, snx-27, trr-1, C33A11.2, ani-1, Y48G1C.8, top-2, smk-1, C32D5.10, cdh-4, apc-17, mel-11, cls-3, panl-3, unc-71, phf-10, egl-27, mrck-1, clr-1, mes-1, aph-1, capg-1, trpp-9, scc-3
